# Tenofovir Metabolism Pathway

Organism: Rattus norvegicus
Source: PathWhiz, Enrichment Map gene sets
Note: members projected from human orthologs

Genes (3):
Ak2 Nme1 Nme2

Identifier: PW000606
